tpx2
Homo sapiens, Harmonizome dataset GeneRIF Biological Term Annotations

Set type: biological term
Association: gene-biological term associations from literature-supported statements describing functions of genes
Measurement: association by literature curation

Genes (18):
AURKA, AURKB, CKAP5, CRYBG1, ERGIC1, GLIPR1, H2AX, HMMR, HSPA8, INCENP, KIF11, KPNB1, MELK, PPP6C, RAN, TMED3, TPX2, UBE2C
